Relations of Homo sapiens GALNT1 in MSigDB transcription factor motif sets, through Pathway Commons

GALNT1 has its expression controlled by FOXL1; POU2F1; TBP.